Relations of Homo sapiens DUSP26 in MSigDB transcription factor motif sets, through Pathway Commons

DUSP26 has its expression controlled by MAZ; NHLH1; REPIN1; YY1.